Organism: Xenopus laevis
Source: Gene Ontology annotations
Aspect: molecular function
Evidence codes: IEA electronic annotation

Genes annotated directly: enables, IEA (41):
- coe3l.L (COE3-like L homeolog)
- etv6.L (ETS variant transcription factor 6 L homeolog)
- etv6.S (ETS variant transcription factor 6 S homeolog)
- gli1.L (GLI family zinc finger 1 L homeolog)
- gli1.S (GLI family zinc finger 1 S homeolog)
- gli2.L (GLI family zinc finger 2 L homeolog)
- gli2.S (GLI family zinc finger 2 S homeolog)
- gli3.L (GLI family zinc finger 3 L homeolog)
- gli3.S (GLI family zinc finger 3 S homeolog)
- glis2.L (GLIS family zinc finger 2 L homeolog)
- glis2.S (GLIS family zinc finger 2 S homeolog)
- glis3.L (GLIS family zinc finger 3 L homeolog)
- glis3.S (GLIS family zinc finger 3 S homeolog)
- mef2a.L (myocyte enhancer factor 2A L homeolog)
- mef2a.S (myocyte enhancer factor 2A S homeolog)
- mef2c.L (MADS box transcription enhancer factor 2, polypeptide C (myocyte enhancer factor 2C) L homeolog)
- mef2c.S (MADS box transcription enhancer factor 2, polypeptide C (myocyte enhancer factor 2C) S homeolog)
- mef2d.L (myocyte enhancer factor 2D L homeolog)
- mef2d.S (myocyte enhancer factor 2D S homeolog)
- nkx2-1.L (NK2 homeobox 1 L homeolog)
- nkx2-4.L (NK2 homeobox 4 L homeolog)
- nkx2-4.S (NK2 homeobox 4 S homeolog)
- prdm1.L (PR domain 1 L homeolog)
- prdm1.S (PR domain 1 S homeolog)
- pura.L (purine-rich element binding protein A L homeolog)
- purb.L (purine-rich element binding protein B L homeolog)
- purb.S (purine-rich element binding protein B S homeolog)
- purg.L (purine-rich element binding protein G L homeolog)
- stat6.L (signal transducer and activator of transcription 6 L homeolog)
- stat6.S (signal transducer and activator of transcription 6 S homeolog)
- vezf1.L (vascular endothelial zinc finger 1 L homeolog)
- vezf1.S (vascular endothelial zinc finger 1 S homeolog)
- zic1.L (Zic family zinc finger 1 L homeolog)
- zic1.S (Zic family zinc finger 1 S homeolog)
- zic2.L (Zic family member 2 L homeolog)
- zic2.S (Zic family member 2 S homeolog)
- zic3.L (Zic family member 3 L homeolog)
- zic4.L (Zic family member 4 L homeolog)
- zic4.S (Zic family member 4 S homeolog)
- zic5.L (Zic family member 5 L homeolog)
- zic5.S (Zic family member 5 S homeolog)

Further genes annotated to more specific terms (93):
- znf536.L (zinc finger protein 536 L homeolog)
- foxo3.L (forkhead box O3 L homeolog)
- vegt.S (vegt protein S homeolog)
- hnf4a.S (hepatocyte nuclear factor 4 alpha S homeolog)
- hnf4g.S (hepatocyte nuclear factor 4 gamma S homeolog)
- rbmx.S (RNA binding motif protein X-linked S homeolog)
- nfe2l1.L (NFE2 like bZIP transcription factor 1 L homeolog)
- insm1.L (insulinoma associated 1 L homeolog)
- nfe2.L (nuclear factor, erythroid 2 L homeolog)
- zfhx3.S (zinc finger homeobox 3 S homeolog)
- tbxt.2.S (T, brachyury homolog, gene 2 S homeolog)
- tbx22.S (T-box 22 S homeolog)
- pax6.L (paired box 6 L homeolog)
- e2f1.S (E2F transcription factor 1 S homeolog)
- e2f5.S (E2F transcription factor 5 S homeolog)
- tbx18.S (T-box 18 S homeolog)
- rfx2.S (regulatory factor X2 S homeolog)
- myod1.S (myogenic differentiation 1 S homeolog)
- rfx7.L (regulatory factor X7 L homeolog)
- pax6.S (paired box 6 S homeolog)
- tbx4.L (T-box 4 L homeolog)
- tcf3.L (transcription factor 3 L homeolog)
- eomes.L (eomesodermin L homeolog)
- myod1.L (myogenic differentiation 1 L homeolog)
- e2f5.L (E2F transcription factor 5 L homeolog)
- hnf4b.S (hepatocyte nuclear factor 4, beta S homeolog)
- tbxt.S (T-box transcription factor T S homeolog)
- tcf21.L (transcription factor 21 L homeolog)
- hnf4a.L (hepatocyte nuclear factor 4 alpha L homeolog)
- e2f4.L (E2F transcription factor 4 L homeolog)
- e2f7.S (E2F transcription factor 7 S homeolog)
- srf.S (serum response factor S homeolog)
- e2f3.L (E2F transcription factor 3 L homeolog)
- tbx2.L (T-box 2 L homeolog)
- e2f1.L (E2F transcription factor 1 L homeolog)
- nr1d1.L (nuclear receptor subfamily 1 group D member 1 L homeolog)
- relb.S (v-rel avian reticuloendotheliosis viral oncogene homolog B S homeolog)
- tbx22.L (T-box 22 L homeolog)
- maz.L (MYC associated zinc finger protein L homeolog)
- znf750.L (zinc finger protein 750 L homeolog)
- tbxt.L (T-box transcription factor Tr L homeolog)
- maz.S (MYC associated zinc finger protein S homeolog)
- tbx1.S (T-box 1 S homeolog)
- e2f8.L (E2F transcription factor 8 L homeolog)
- nfe2l2.S (NFE2 like bZIP transcription factor 2 S homeolog)
- rbpj.L (recombination signal binding protein for immunoglobulin kappa J region L homeolog)
- zfhx3.L (zinc finger homeobox 3 L homeolog)
- e2f3.S (E2F transcription factor 3 S homeolog)
- tbx18.L (T-box 18 L homeolog)
- relb.L (v-rel avian reticuloendotheliosis viral oncogene homolog B L homeolog)
- tet3.S (tet methylcytosine dioxygenase 3 S homeolog)
- tbx21.L (T-box 21 L homeolog)
- tbx20.L (T-box 20 L homeolog)
- nfat5.L (nuclear factor of activated T cells 5 L homeolog)
- eomes.S (eomesodermin S homeolog)
- tbx1.L (T-box 1 L homeolog)
- nfe2l1.S (NFE2 like bZIP transcription factor 1 S homeolog)
- gabpa.L (GA binding protein transcription factor subunit alpha L homeolog)
- e2f7.L (E2F transcription factor 7 L homeolog)
- nfat5.S (nuclear factor of activated T cells 5 S homeolog)
- mga.L (MGA, MAX dimerization protein L homeolog)
- nkx2-5.S (NK2 homeobox 5 S homeolog)
- tbx4.S (T-box 4 S homeolog)
- znf281.S (zinc finger protein 281 S homeolog)
- e2f6.L (E2F transcription factor 6 L homeolog)
- e2f6.S (E2F transcription factor 6 S homeolog)
- vegt.L (vegt protein L homeolog)
- usf2.S (upstream transcription factor 2, c-fos interacting S homeolog)
- nfe2l2.L (NFE2 like bZIP transcription factor 2 L homeolog)
- e2f4.S (E2F transcription factor 4 S homeolog)
- tcf12.L (transcription factor 12 (HTF4, helix-loop-helix transcription factors 4) L homeolog)
- hnf4b.L (hepatocyte nuclear factor 4, beta L homeolog)
- usf2.L (upstream transcription factor 2, c-fos interacting L homeolog)
- dhx9.L (DEAH-box helicase 9 L homeolog)
- gtf2b.L (general transcription factor 2B L homeolog)
- top1.L (DNA topoisomerase I gene 1 L homeolog)
- srf.L (serum response factor L homeolog)
- prmt5.S (protein arginine methyltransferase 5 S homeolog)
- nfe2.S (nuclear factor, erythroid 2 S homeolog)
- tbx5.S (T-box 5 S homeolog)
- usf1.S (upstream transcription factor 1 S homeolog)
- nfe2l3.L (NFE2 like bZIP transcription factor 3 L homeolog)
- hnf4g.L (hepatocyte nuclear factor 4 gamma L homeolog)
- tbx3.L (T-box 3 L homeolog)
- tbx3.S (T-box 3 S homeolog)
- nfe2l3.S (NFE2 like bZIP transcription factor 3 S homeolog)
- rbpj.S (recombination signal binding protein for immunoglobulin kappa J region S homeolog)
- tbx15.L (T-box 15 L homeolog)
- tbx2.S (T-box 2 S homeolog)
- gabpa.S (GA binding protein transcription factor subunit alpha S homeolog)
- tet3.L (tet methylcytosine dioxygenase 3 L homeolog)
- znf281.L (zinc finger protein 281 L homeolog)
- tbx5.L (T-box 5 L homeolog)

GO term: RNA polymerase II transcription regulatory region sequence-specific DNA binding
Binding to a specific sequence of DNA that is part of a regulatory region that controls the transcription of a gene or cistron by RNA polymerase II.
Identifier: GO:0000977
Parent terms: is a transcription cis-regulatory region binding
Child terms with annotated genes: RNA polymerase II cis-regulatory region sequence-specific DNA binding (91); RNA polymerase II core promoter sequence-specific DNA binding (2)
